# Mendez-Johnson immunoneurologic syndrome

Organism: Homo sapiens
Source: Rat Genome Database disease ontology annotations
Evidence codes: IAGP association of genotype and phenotype

A syndrome characterized by failure to thrive with poor overall growth and additional highly variable features including immune dysregulation and neurologic abnormalities that has material basis in homozygous or compound heterozygous mutation in the RNU6ATAC gene on chromosome 9q34.

Genes annotated directly (1):
- RNU6ATAC (RNA, U6atac small nuclear): IAGP from ClinVar; IAGP from OMIM

Identifier: DOID:0070749
Parent terms: is a autosomal recessive disease; is a syndrome
